Organism: Homo sapiens
Source: Human Phenotype Ontology gene annotations

Genes with this phenotype in their diseases (1):
- NF1 (neurofibromin 1): 17q11 microdeletion syndrome (ORPHA:97685, frequent)

Phenotype: Nevus anemicus
A congenital skin lesion characterized by irregular hypopigmented macules that coalesce to form plaques and occur particularly on the chest. It is generally present at birth or develops in the first days of life. It is more common in females. Diagnosis is confirmed by applying gentle friction to the lesion and the surrounding skin and checking that the erythema produced in the healthy skin does not appear in the hypopigmented lesion. This pale macule becomes more conspicuous when the lesion and its surroundings are rubbed. The margin of the naevus is ill-defined and consists of an archipelago of small anemic spots.
Identifier: HP:0025105
Synonyms: Naevus anaemicus
Parent terms: is a Capillary malformation
